FMO2
Homo sapiens, miEAA, NPInter mature

microRNAs (8):
hsa-miR-3074-3p, hsa-miR-587, hsa-miR-24-1-5p, hsa-miR-1292-5p, hsa-miR-575, hsa-miR-556-3p, hsa-miR-9-3p, hsa-miR-24-2-5p
